Organism: Mus musculus
Source: Enrichr library Allen Brain Atlas
Set type: genes expressed above or below the brain average in a brain structure
Resource: http://www.brain-map.org/

Up-regulated or higher (301):
Cd69, Smurf2, Dclk2, Lrch2, Abca13, Lgr5, Btla, Nfatc2ip, Tfpi2, Ugt2a3, Nudt16, Gpr3, Uba7, Ffar3, VN1R4, Il2ra, Krtdap, Cd53, Tnnc1, ZNF43, C1d, Ep300, Akap13, Sox4, Map3k10,
Zfyve21, Tes, Hsd17b6, Gcnt1, Fam13c, Ccdc57, Dvl2, Gpr55, Alox15, Eomes, Hrh1, CALML5, Gli3, Ncf4, Fancc, C11ORF84, Casc3, Tulp3, Mageh1, Eri1, Slc16a8, Neurl2, Kcnv1, Bend7, ZNF799,
Cotl1, Slc37a1, Gigyf2, Ubd, Sun5, Sgsm3, Pcdhgb6, Eapp, Mphosph9, Abhd14a, Klrg2, Csn2, Nacc1, Tceal7, Fgfbp1, Hlx, Marchf9, Sp8, ZNF274, Pcdhgb5, Chic2, Slc22a8, Hoxc8, Ly9, Rbbp9,
Ntn4, Mitf, Csf1r, Haus6, Itsn2, C9ORF41, Adh4, Trdn, Cradd, Prss50, Plb1, Btn2a2, CXORF66, Tnfrsf14, ZNF658, Dpep2, Lmln, Sack1b, Epha3, Msl3, Ppp3cc, Tcirg1, Tab1, Prdm1, Mcts1,
Zfp36l2, Tbx6, Rgr, Hyal4, Cdc14a, Syk, Ift74, Rasa2, Slc22a1, Nanog, Rinl, Pygl, Krt34, Rasa4, Gngt1, Rfx1, CXORF23, Lrp2, Creb1, ZNF558, Capn5, Noxa1, Galnt4, Klhl32, Nt5e,
Adamts19, Ftmt, Reg3g, Adgrf4, Pcdhb5, Dapp1, Mst1r, Sntg2, Taf12, Lat2, Atrx, Flt3l, Zbtb12, ZNF688, Clcf1, Selp, Ift140, Zfp518b, Klk12, Tnfaip8, Bdkrb1, Kel, Fzd6, Tbc1d25, Cln6,
Ano4, S1pr3, Usp12, Ostm1, Srd5a1, Nlrp9b, Crybg3, Zfp287, Nudt13, Aurkc, Gstm3, Ormdl1, Liph, Tut4, Gnb1l, Gstcd, Raph1, Adhfe1, Lman1, Ptgr1, Gng4, Sh2b2, Ttc36, Scgn, Mxd3,
OR8H1, Lypd5, Chst14, C15ORF40, OR4C45, Zscan12, Ctnnd2, Slc15a3, ZNF408, Nhlh1, Tssk4, Map3k1, Zbtb41, Chd1l, Impdh1, Trpm1, Tbc1d8b, C14ORF180, Atr, Ntsr2, Spaca3, Tmprss7, Cdcp1, Nfkb2, Rab5c,
Gucy2d, Klk9, TRIM6-TRIM34, Neb, Ddo, Cdhr1, Dpp4, Rad1, Prss27, Cpne3, Lrtm1, Ugt2a1, Med11, Cetn1, Thsd7b, Il20rb, Gpr139, Wipi2, Ctnna3, Dpys, Alx3, Xpnpep1, Il1rn, Gpam, Lrit2,
OR7C1, Ctdsp1, Derl3, Adam12, Pnlip, Hspa13, C17ORF58, Trim7, Myo1g, Hrh4, Alx4, Asb7, Brca1, Cep170, Bbs5, Tmem229a, Arf5, Dhx40, Tubgcp6, Nphp1, Ccnc, Gpr33, Art1, Rab33a, Neurog3,
Edn2, Atoh8, Npffr2, Igsf6, Ahrr, Vsig2, Tgfb1, Lrrc55, Fam180a, Dpy19l2, Bpi, Palm3, Tmem121, Popdc2, Cpa6, Pik3cg, Frat1, Chek1, Plin1, Rptor, Apoa1, C3ORF17, Scn10a, Fam8a1, Trpm5,
MAGEA11, Slpi, Prss45, Add3, Spaca4, Syngr4, Zc3h12d, Apex2, Abcd3, Rragd, Nmb, Lsm1, Clec7a, Ca3, Lsm12, Tnfrsf19, Aip, Tmem40, Fer1l5, Kank3, Lrfn3, Nos2, Gnat2, Nr0b1, Dpy19l1,
Rbm44

Down-regulated or lower (300):
Rps24, Myh11, Nars1, Utp6, Anapc4, Gdi2, Bend5, Mrps18b, Ecel1, Pold4, Cd1d1, Abhd14b, Hagh, Creb5, Usp24, Abhd12, Insig1, Qdpr, Cldn11, Gas6, Slc38a1, Cryab, Mrps31, Rpn2, Psmc1,
Endod1, Golga1, Fkbp4, Stmn4, Tmem9, Stim1, Setd5, Rab30, Col6a2, Osbpl6, Dpysl4, Plcd1, Kcnk16, Mkln1, Slc19a1, Fgfr2, Neu1, Gas1, Rrm1, Cttnbp2nl, Kash5, Gnas, Mrpl39, Cplx1, Dip2a,
Actr10, Clic6, Setd7, Ndufv3, Lamp1, Kazn, Aldh1l1, Rbm6, Ergic2, Adamts1, Fasn, Gatm, Ank1, Vdac3, Otoa, Huwe1, Rpgrip1, Wnt2b, Dusp26, Ttc3, Rpl35a, Eno2, Nfx1, Lgals8, Ube2j1,
KIAA0930, Usp48, Hspb7, Hmx3, Ap2s1, Fbrs, Phf14, Mbp, Olig1, Cenpf, Blcap, Slc43a1, Arrdc3, Sf3b2, Edf1, Myl6, Tmem50b, Rabepk, Gpr84, Atp5f1a, Fig4, Igfbp2, Frmd8, Glrb, Gpr137,
Gnpnat1, Slc25a3, Mtrr, Prlr, Pdk3, Ssr1, Tead2, Msl1, Rnf130, Ccdc127, Pak3, Mapk8ip2, Isca1, Atp5pf, Uchl1, Six2, Ngdn, Ddx39a, Mtss1, Ctdspl2, Mog, Acsf3, Clspn, Cstf2, Vps28,
Mobp, Ppp2r1a, Erp44, Higd2a, Ttyh2, Rogdi, Gfi1b, Mcm3ap, Sox10, Bscl2, Banf2, Mettl14, Dnajc15, Llgl1, Ddx39b, Rab27b, Nefh, Ubqln1, Arrdc1, Klc2, Clu, Vwf, Mid1, Mrpl20, Exosc7,
Mrpl35, Acta1, Rps8, Anln, Rec8, Tspan2, Pdilt, Slc9a7, Csnk1e, Fam98c, Ankrd24, Fez1, Resp18, Zfp423, Rela, Sst, Hoxd9, Ncoa4, Gltp, Rbck1, Eci2, Ndufs1, Rpl5, Rps7, Pdcl3,
Fam199x, Nipsnap2, Cacna1g, Atp5po, Pgam1, Fam162a, Vps37c, Irak1, Mns1, Picalm, Aatk, Jam3, Rrp12, Atp5if1, Map2k6, Sema7a, Chga, Donson, Tnfrsf21, Zdhhc20, Gria4, Rcan3, Brd8, Ndufs8, Trmt2b,
Slit2, Zfp512, Cpxm2, Btn1a1, Blmh, Rhod, App, Cds2, Dnajc6, Stk25, Csrp1, Lynx1, Zfp410, Plscr3, Pfn2, Ifit2, Pafah1b1, Mag, Scnn1g, Omg, Irf2bp1, Plp1, Gramd1a, Pla2g4a, Gak,
E2f6, L3mbtl3, Eef2, Ucma, Ing1, Pnpo, Sema5b, Ankrd34b, Ctps1, Med31, Cdca7, Syt2, Ndrg1, Mrps35, Slc36a4, Hmox2, Ndufv2, Rab3gap1, Septin7, Il36a, Glo1, Gfra1, Cd82, Ephb1, Cfdp1,
Wnt1, Slc44a1, Mfsd6, Cep290, Park7, Rpn1, Sacm1l, Nit2, Ciao1, Bcs1l, Klf7, Pdcd2, Mrps22, Prnp, Sema6d, Vars1, Pstpip2, Aspa, Tmem147, Nfkbie, Avpi1, Daam2, Klhl24, Galnt6, Cd81,
Rnf208, Mpnd, Mapk9, Sirt2, Slc25a12, Dnm1l, Tspan33, Cd99l2, Klhl8, Trpc4ap, Gpr37, Hgsnat, Nudt1, ZNF358, Stmn3, Cdo1, Ripply3, Ccdc137, Pllp, Peg3, Pacs2, Dlx3, Tppp3, Jun, Hspd1

Set: Frontal pole, layer 2/3
